Organism: Drosophila melanogaster
Source: Gene Ontology annotations
Aspect: biological process
Evidence codes: IBA biological aspect of ancestor; IEA electronic annotation

Genes annotated directly (1):
- Nurf-38 (Nucleosome remodeling factor - 38kD): involved in, IEA; IBA

Further genes annotated to more specific terms (67):
5PtaseI, Ack-like, Cad96Ca, Cdk8, CG11425, CG11426, CG11437, CG11438, CG12289, CG12746, CG13369, CG14411, CG15743, CG17010, CG17026, CG17027, CG17028, CG17029, CG31717, CG3534, CG3544, CG3632, CG5026, CG6051, CG6707,
CG6805, CG7328, CG7551, CG7789, CG9389, CG9391, CG9784, CG9886, Dref, FIG4, fj, Galk, grp, Haspin, hpo, INPP5E, InR, Ipp, JIL-1, laza, lok, mbt, mtm, Mtmr6, Mulk,
Myt1, Nagk, Ocrl, Pfrx, Pink1, Pkn, Pten, rdgA, Ror, Sac1, slpr, sp3, ssh, Synj, trc, wun, wun2

GO term: phosphate-containing compound metabolic process
The chemical reactions and pathways involving the phosphate group, the anion or salt of any phosphoric acid.
Identifier: GO:0006796
Synonyms: phosphate metabolism
Parent terms: is a metabolic process
Child terms with annotated genes: phosphorylation (31); dephosphorylation (36)
